Organism: Homo sapiens
Source: Enrichr library PFOCR Pathways 2023
Set type: genes read from a pathway figure of a published paper
Resource: https://pfocr.wikipathways.org/

Genes (17):
BUB3, CDC45, CDC6, CDC7, CDK2, CDK7, DBF4, E2F4, MDM2, ORC2, ORC3, ORC4, PCNA, RAD21, SKP2, SMAD4, SMC3

Gene set: PMC3896626 F1
Study: PMC3896626
